Organism: Canis lupus familiaris
Source: Gene Ontology annotations
Aspect: biological process
Evidence codes: IBA biological aspect of ancestor; IEA electronic annotation

Genes annotated directly (2):
- CCR2 (C-C motif chemokine receptor 2): involved in, IEA
- IL27RA (interleukin 27 receptor subunit alpha): involved in, IBA

Further genes annotated to more specific terms (4):
- ANXA1 (annexin A1)
- ASCL2 (achaete-scute family bHLH transcription factor 2)
- SOCS5 (suppressor of cytokine signaling 5)
- TBX21 (T-box transcription factor 21)

GO term: negative regulation of type 2 immune response
Any process that stops, prevents, or reduces the frequency, rate, or extent of a type 2 immune response.
Identifier: GO:0002829
Synonyms: down regulation of type 2 immune response; down-regulation of type 2 immune response; downregulation of type 2 immune response
Parent terms: is a regulation of type 2 immune response; is a negative regulation of immune response
Regulates: negatively regulates type 2 immune response
Child terms with annotated genes: negative regulation of T-helper 2 cell differentiation (3); negative regulation of T-helper 2 cell cytokine production (1)
